# relief

Organism: Homo sapiens
Source: Harmonizome dataset GeneRIF Biological Term Annotations
Set type: biological term
Association: gene-biological term associations from literature-supported statements describing functions of genes
Measurement: association by literature curation

Genes (31):
ABCB1 ACTR2 ACTR3 ADAMTS13 AKT1S1 DAAM1 DIAPH1 E2F1 EIF5A FGFR2 FLII FOXM1 GNB3 HFE HSP90AA1 IQGAP1 MDM2 MTOR MYC NPFFR2 OPRM1 PPP5C SERPING1 SLC6A4 TNKS
TP53 TPH1 VIM WASL XIAP ZBTB33
